translation elongation factor activity
Aspergillus nidulans FGSC A4, Gene Ontology annotations

Functions in chain elongation during polypeptide synthesis at the ribosome.

Identifier: GO:0003746
Parent terms: is a translation factor activity
Aspect: molecular function
Evidence codes: IBA biological aspect of ancestor; IEA electronic annotation

Genes annotated directly (5):
- ANIA_10003 (putative GTP binding protein (GTPBP1)): enables, IBA
- ANIA_06563 (putative translation elongation factor eEF-1 subunit gamma): enables, IEA
- ANIA_06330 (elongation factor 2): enables, IBA
- ANIA_01162 (translation elongation factor 1 subunit beta): enables, IEA
- ANIA_02107 (uncharacterized protein): enables, IBA

Genes annotated directly: enables, IBA; IEA (6):
- ANIA_01084 (translation elongation factor Tu)
- ANIA_04015 (Eukaryotic translation initiation factor eIF-5A)
- ANIA_04218 (translation elongation factor EF-1 alpha)
- ANIA_06700 (putative translation elongation factor eEF-3)
- hex1
- mef1
